joint articular surface
Mus musculus, Alliance of Genome Resources curated wild-type expression

Identifier: EMAPA:37620
Parent terms: part of synovial joint
Aspect: anatomical structure

Genes expressed here (2):
- Acan (aggrecan): (TS28, immunohistochemistry) PMID:31647983
- Col2a1 (collagen, type II, alpha 1): (TS28, immunohistochemistry) PMID:31647983
